Organism: Homo sapiens
Source: MSigDB 2026.2.Hs, KEGG MEDICUS pathways

Members (6):
- GNA12 (G protein subunit alpha 12)
- CXCL12 (C-X-C motif chemokine ligand 12)
- ARHGEF1 (Rho guanine nucleotide exchange factor 1)
- CXCR4 (C-X-C motif chemokine receptor 4)
- ARHGEF12 (Rho guanine nucleotide exchange factor 12)
- GNA13 (G protein subunit alpha 13)

Gene set: KEGG_MEDICUS_REFERENCE_CXCR4_GNA12_13_SIGNALING_PATHWAY
Pathway Definition from KEGG: CXCL12 -> CXCR4 -> GNA12/13 -> (ARHGEF12,ARHGEF1). CXCR4-GNA12/13 signaling pathway. Pathway ID: N01768. Pathway type: Reference. Pathway class: nt06533 Chemokine signaling.
Exact source: N01768
